cancer stem cell
Homo sapiens, Harmonizome dataset TISSUES Text-mining Tissue Protein Expression Evidence Scores

Cancer stem cells are cancer cells (found within tumors or hematological cancers) that possess characteristics associated with normal stem cells, specifically the ability to give rise to all cell types found in a particular cancer sample. CSCs are tumorigenic. (BRENDA Tissue and Enzyme Source Ontology, BTO_0004254)

Set type: tissue
Association: protein-tissue associations from automated text-mining of biomedical literature
Measurement: association by text-mining

Genes (498):
PROM1, CD44, CD24, NANOG, ABCG2, SOX2, BMI1, NOTCH1, ALDH1A1, LGR5, ARHGEF1, NES, ABCB5, ZEB1, CD34, CDH1, GLI1, STAT3, EPCAM, TP53, CD38, USP22, EZH2, PTEN, TWIST1,
ERBB2, SHH, KLF4, THY1, AKT1, SMO, MELK, ALDH1A3, ZEB2, MTOR, EGFR, CD96, CDH2, MET, PRC1, CXCL12, NRAS, ABCB1, POU5F1, MIR21, KRAS, DCLK1, CLEC12A, TCF4, MSI1,
HRAS, JAG1, CXCR4, BIRC5, FLT3, NOTCH4, TNFSF10, GLI2, NOTCH2NLA, MEIS1, NOTCH2, SUZ12, LIN28B, HOXD9, CCND1, SALL4, GNL3L, ESR1, CDKN2A, POU5F1B, PTCH1, CD33, HOXA9, FUT4, SRY,
NGFR, PIWIL2, TERT, NUMB, SNAI1, MIR145, BRCA1, HNF4A, TBX1, NOTCH3, DDX3X, PRB4, CHEK1, ABL1, GFAP, ABCC1, MIRLET7B, KRT5, SNAI2, TRIM3, SFRP4, PROM2, PGR, EVPL, TWIST2,
MIR137, OLIG2, NREP, LEF1, NPM1, RIPOR2, TGM2, SOX4, MIRLET7C, CA9, VEGFA, DLL4, ASXL1, DNMT3B, XIAP, JAK2, CPSF2, CASP3, HES3, MMP9, MIR203A, DKK1, SLC2A13, FLI1, WNT1,
SIRT1, HOXB4, SRC, IDH1, ATG4A, RUNX1, SETMAR, RPN2, HMGA2, TAL1, AXIN1, IGF1R, FANCC, LRP6, CDCP1, ATM, UGGT2, CDX2, FOXC2, TPCN1, KAT6A, NUP98, HIF1A, ASCL2, PSCA,
MGMT, AR, S100A14, NCOA2, WNT5A, GALNT13, CTNNB1, CDX1, KDM2B, ABCA3, ATG12, MUC1, HDAC9, PDCD4, HMSD, RBBP6, ALCAM, PUM3, HBA1, KLF5, PSMD1, CFLAR, FGF2, OLFM4, MIR181C,
HBA2, NDRG4, MMP2, ACCS, KDM5B, CCR4, AGK, GRHL2, ALDH3A1, H3-3A, H3-3B, BCL9, KRT14, BMP4, SKP2, ALDH1B1, HEY1, DNMT1, HSP90AA1, AFP, DLK1, H2AX, UGCG, DCTPP1, HLF,
MIR22, ALDH7A1, CDKN1A, ELL3, MIR146A, KRT20, ABCC4, PRRX1, ARPC5L, H3-7, CSPG4, ID4, PTGS2, C1GALT1C1, CD9, CD47, MIR10B, WNT3A, ITGA6, PDPN, BAX, ATG5, VENTX, ZFX, HMGA1,
SOX17, BECN1, ST8SIA1, BCL2L1, RNF135, B4GALNT3, GALNT15, BTRC, PSMD10, PGM2, ALOX5, IFT88, TCL1A, PDGFRB, CTTNBP2, BRD4, HOXA10, SFRP1, L1CAM, EZH1, PYGO1, DOK1, ATOH8, BCR, DICER1,
MYO18A, YAP1, IER5, ARL6IP1, TGFB1, RHOXF1, STAT5B, POSTN, PIWIL1, ABCB6, NCOR2, MIR107, FANCA, FN1, NOG, KRT7, FOXO3, PRDM16, RAD51, ZNF195, WIF1, HOXA5, KRT19, CCND2, CTSA,
CD200, TAF4, YES1, HHIP, KLF17, PCGF2, EVI5, NCAM1, RECK, TRDMT1, MIR10A, TNFRSF10B, KCNH2, MCM7, NRP1, KDM1A, UTF1, MLLT1, BMP2, KLRK1, SMAD2, KAT6B, ACY3, SMAD6, MYC,
TNS1, SOX1, CDK4, MYCN, MIR346, USP28, MTHFD2, SP110, ABCC13, SMAD4, ATG7, FBXW7, FANCD2, PEAR1, ARID3B, TYMS, MIR214, MIR211, MLLT10, GLI3, CD19, SLFN12, GPR87, H2AC14, H2AC7,
KDM1B, NNMT, H2AC12, INPPL1, H2AJ, PLAUR, SETBP1, ADAM17, FGF20, MACROH2A2, JUN, ANXA5, H2AC17, H2AB1, H2AB2, GBP1, FNDC3B, H2AZ2, DES, PIK3R2, H2AC11, SPI1, MAPKAPK2, CXCR1, IL6,
LRP5, H2AC8, RNF31, H2AC4, AHR, LZTS2, MCM2, PALB2, SCAI, PCSK9, MC1R, TBX3, MYD88, ALDH9A1, ERCC1, ELOA, ABCA5, NRIP1, ARPC5, SNAI3, PAX6, CDY1, PLAU, MACROH2A1, CXCR6,
E2F8, WWP2, BIRC2, LRPPRC, FER, CBX5, HES1, PCNA, PRKDC, PTPA, CBX2, SFRP2, CASP9, SOX9, DEK, DACT3, TRIM29, ZHX2, LUZP4, RAB22A, MITF, DDIT3, CHGA, STAT5A, IL3,
ANXA2, PTPRT, MAPK4, LMO2, BHLHE41, HIPK1, ZNF703, MCAM, STAT1, KITLG, RBBP7, FZD7, GREM1, SIX1, EIF2AK3, NAB1, CD7, MMP8, PDXK, SLC25A5, KLF9, ABI1, HDAC1, DCAF7, FOXM1,
PKM, BMX, ABCC3, MAEL, CAMK1D, MAT1A, PYCR1, CAMK1, WNT5B, PIDD1, MAPK1, ARID1A, ANXA3, MATK, DDX3Y, DOT1L, C1GALT1, FANCF, PRTN3, ETV6, IL1RAP, USP7, HDAC3, CTCF, UTY,
PTH2R, AHI1, BLM, MAP2K1, LMO1, LYL1, PICALM, INPP5D, ZBTB16, RARA, RPS6KB2, ANKRD28, NFIL3, GPC3, PSMA7, GRN, HMMR, FNDC3A, ELANE, TAGLN, UGT2B17, HLA-A, PIK3CD, TET2, GMPS,
ANXA1, CYP2C9, ADGRE5, SALL1, ANPEP, SRF, SIRT6, JUNB, ITGA5, WT1, CCNA1, PNMT, ERG, HOXD13, HLA-C, MIR223, LCK, DAP, TERF1, IFNA21, DNMT3A, RAG2, CRKL
